Pyoderma Gangrenosum
Homo sapiens, DisGeNET, all sources

UMLS: C0085652
Class: Disease or Syndrome

Score 0.3 or more (4):
PSTPIP1, MEFV, NOD2, NLRP3

Score 0.1 to 0.3 (5):
ELANE, GFI1, SRP54, SYN3, TCIRG1

Score below 0.1, mostly text-mined (38):
- GLI3 (GLI family zinc finger 3)
- MAP6 (microtubule associated protein 6)
- MTHFR (methylenetetrahydrofolate reductase)
- PAPPA (pappalysin 1)
- TNF (tumor necrosis factor)
- JAK2 (Janus kinase 2)
- MPO (myeloperoxidase)
- RAG1 (recombination activating 1)
- ALB (albumin)
- PRDM1 (PR/SET domain 1)
- CD40 (CD40 molecule)
- CD40LG (CD40 ligand)
- CCR3 (C-C motif chemokine receptor 3)
- COL17A1 (collagen type XVII alpha 1 chain)
- GYPA (glycophorin A (MNS blood group))
- IL5 (interleukin 5)
- CXCL8 (C-X-C motif chemokine ligand 8)
- CXCR1 (C-X-C motif chemokine receptor 1)
- CXCR2 (C-X-C motif chemokine receptor 2)
- IL15 (interleukin 15)
- IL17A (interleukin 17A)
- INSRR (insulin receptor related receptor)
- JAK1 (Janus kinase 1)
- JAK3 (Janus kinase 3)
- LAD1 (ladinin 1)
- GNE (glucosamine (UDP-N-acetyl)-2-epimerase/N-acetylmannosamine kinase)
- PTPN6 (protein tyrosine phosphatase non-receptor type 6)
- SOAT1 (sterol O-acyltransferase 1)
- TG (thyroglobulin)
- TIMP3 (TIMP metallopeptidase inhibitor 3)
- TYK2 (tyrosine kinase 2)
- USP15 (ubiquitin specific peptidase 15)
- TRAF3IP2 (TRAF3 interacting protein 2)
- ACAD8 (acyl-CoA dehydrogenase family member 8)
- IL37 (interleukin 37)
- NELFCD (negative elongation factor complex member C/D)
- IL25 (interleukin 25)
- DERL1 (derlin 1)
